Organism: Homo sapiens
Source: ChEA3 tissue library, pancreas
Content: genes co-expressed with the factor in samples of this tissue

Co-expressed genes (300):
ZNF804B, GABRA4, CYP11B2, APOC2, CLCNKB, CETN1, DPP3P2, RP11-344E13.1, RP13-580B18.2, MROH4P, TCP10L3, REXO1L6P, RP11-583F24.3, GJA8, FKBP4P8, ACTN3, TBC1D28, TUBB8, TEKTL1, SIGLEC21P, FKRP, RAX, AC060834.2, UBQLN3, CACNG3,
CUX2, UROC1, AC127383.1, OR4D6, SLC6A6P1, DNAJB8, NUP210P1, IL1RAP, RP11-548K12.5, SLC29A4P2, SIGLEC29P, PRNT, RGS8, SPATA31A3, GOLGA8F, ALOX15P2, ADCY8, PRDM13, TUBB8P5, FAM166AP6, LRTM2, CHRNA4, CECR2, FRMPD2, USP17L23,
OR2T3, ZIC4, TBC1D3P5, CICP24, SPATA31E1, VSX2, TRIM80P, ABCG4, FOXD4L5, CCDC144NL, BPIFA3, KRT76, CICP20, C19orf84, RP11-486O13.3, OR5D15P, CHRNA7, CHAT, RP11-395L14.13, SLC6A10P, SERPINA13P, MAPK9, ADAMTS7P3, EVX1, RCC2P5,
CDH16, CT476828.21, CT476828.5, C16orf96, LPA, RP11-989E6.11, DUX4L34, AC005014.5, PABPC1P12, SLC7A15P, ANTXRL, PHKG1P2, BAGE2, CST9, PRAMEF25, USP6, WDR31, ABCC11, RP11-726G1.1, AC105342.1, GAPDHP53, DMRTB1, DCC, KIN, CT476828.20,
SLC22A8, RP11-536C10.21, CTBP2P3, RP11-332P22.2, PRB2, ADGRD1, ROCK1P1, KHDC3L, PCDHA4, AC136616.1, NUTM2F, USP17L2, CSPG4P10, RP11-822E23.6, OR10U1P, TBC1D3P6, MYORG, DNM1P34, FRG2LP, TYRO3, FAM47DP, OR5BD1P, R3HDM2P1, ZNF445, KRT38,
MAGEB4, GABRA2, KLK3, CKBP1, CLUHP5, LMAN1L, OR2W5, EPHB1, S1PR3, PRB4, ZNF646P1, MED15P7, RP11-432M8.5, REXO1L1P, SALL1P1, MED15P1, FAM90A2P, SRRM4, OTOG, SPATA31B1P, CDH8, ARHGAP28, TBC1D29P, SLCO1A2, OR2W4P,
GRAMD4P2, SNRPCP18, ARL10, ADAMTS7P1, ABCB10P1, OPN1MW3, SPATA31E2P, COL20A1, AE000660.4, GRIN2B, SLC22A12, OPN1LW, WBP11P1, FGF13, HIC2, CROCCP1, SLC22A6, RP11-775L16.1, PCSK5, NTRK3, KRT37, CACNA1G, SLC20A1P2, MTCO1P9, RP11-598O8.1,
WTIP, LCT, ABCD1P2, TULP1, DLGAP2, DUX4L45, ENTR1P1, RP11-21C4.5, CABP2, TRO, RP11-93K22.7, DNAH11, TBC1D3P2, CHP2, SPPL2C, POM121L3P, KCNT1, SMG1P7, TFDP2, PIK3R3, RP11-104C4.2, TPCN2, OR8A1, KIAA2012, RP11-424E7.6,
AZGP1P1, RP11-12A20.6, SMIM10L2B, GOLGA6D, TFAP2B, GSX1, SPMIP8, CH507-254M2.6, KLF8, HM190170.1, OR4C4P, ERVW-1, CT47A12, SLC2A14, PRR20A, PRR20B, PRR20D, PRR20E, USP46, RBM22P6, PRDM16, RP11-505K1.1, FAM231B, AC008072.1, TTC34,
LRRN2, FOXD4L4, SLC22A25, AC009299.4, NXF4, CLUHP4, TRPV5, GTF2IP13, SLC14A2, AKR1B15, MAGED4, DMRTC2, GADL1, LARGE1, SHANK1, MYOM3, FAM166AP5, CYP2E1, SHISA9, TTC24, KYNU, CCDC125, B4GALNT2, GLDCP1, CYB5R5,
HTR3D, OR11A1, GAB4, ARGFXP1, AQP7P4, BCRP3, SUCLG2P4, DNM1P51, ZKSCAN3, CSMD3, CICP13, PRR20C, PPP6R2P1, APOL4, RP11-402K9.1, DRC11L, ZAN, RGR, ARID3A, CYP4A11, KLRD1, AL023806.1, RP11-98J23.1, SLC16A2, SLC22A20P,
AC008132.13, GNAT1, USP17L7, EPS15P1, MTARC1, PLA2G2F, KRT17P4, CPN2, MKNK2P1, ZNF670-ZNF695, KRT9, TOGARAM2, LA16C-60G3.8, IGFL4, ZC3H11D, NEGR1, SRD5A2, OR7D4, RP11-76E16.2, SFTPB, PRDM11, SLC18A1, ZNF200, NPAP1P4, CICP8

Transcription factor: TBX10 (T-box transcription factor 10)
